poly(A)-dependent snoRNA 3'-end processing
Gallus gallus, Gene Ontology annotations

Any process involved in forming the mature 3' end of a snoRNA molecule linked to prior polyadenylation of the 3'-end of the precursor snoRNA.

Identifier: GO:0071051
Synonyms: polyadenylation-dependent snoRNA 3'-end processing
Parent terms: is a sno(s)RNA 3'-end processing
Aspect: biological process
Evidence codes: IBA biological aspect of ancestor; IEA electronic annotation

Genes annotated directly (1):
- PARN (poly(A)-specific ribonuclease): involved in, IEA

Genes annotated directly: involved in, IBA (5):
EXOSC5 EXOSC10 EXOSC2 EXOSC3 EXOSC6
